MGI Mammalian Phenotype 2017
Organism: Mus musculus
Source: Enrichr
Each entry lists genes associated with a phenotype.

## MP:0013906 absent embryonic telencephalon
Genes: Hhex, Six3, Mtor, Pcsk6, Lemd2

## MP:0013962 absent Hensen stripe
Genes: Ceacam16, Otoa, Tectb

## MP:0014046 abnormal mitophagy
Genes: Prkn, Bnip3l, Cdk5rap1

## MP:0014071 increased cardiac muscle glycogen level
Genes: Cxadr, Epm2a, Pfkm, Agl, Calr

## MP:0014082 decreased small intestinal villus height
Genes: Bcl2, Hr, Brca1, Ap1m2

## MP:0014091 abnormal tectorial membrane striated-sheet matrix morphology
Genes: Pou1f1, Ceacam16, Hpn, Col9a1, Tecta, Tectb

## MP:0014117 increased pancreatic beta cell apoptosis
Genes: Aldh1b1, Col5a3, Tgfbi, Pdx1, Alx3

## MP:0014121 increased pancreatic islet cell apoptosis
Genes: Aldh1b1, Col5a3, Lepr, INS, Clock

## MP:0014126 increased mammary gland apoptosis
Genes: Foxa1, Ccne1, Bsx, Erbb3, Bhlha15, Brca1

## MP:0014130 thymus cysts
Genes: Runx1, Prkdc, Map3k14

## MP:0014142 increased body fat mass
Genes: Prdx3, Lep, Trp53inp1, Magel2

## MP:0014146 decreased white adipose tissue mass
Genes: Arhgef11, Lpin1, Plin1, G0s2, Pparg, Cidea, Lclat1

## MP:0014164 abnormal ciliary process morphology
Genes: Foxc1, Foxf2, Cpap, Mitf

## MP:0014166 ectopic cranial bone
Genes: Pdgfra, Anxa1, Ltbp3

## MP:0014167 ectopic bone
Genes: Acvr1, Btg3, Gnas, Mafb, Bmal1

## MP:0014171 increased fatty acid oxidation
Genes: Tbc1d1, Cers6, Rgs16, Akt1, Fmo5, Lclat1, Mfsd2a

## MP:0014172 decreased fatty acid oxidation
Genes: Prdx3, Ceacam1, Pank1, Elovl6, Pon3, Fmo5

## MP:0014174 decreased fatty acid beta-oxidation
Genes: THUMPD3-AS1, Slc52a3, Oma1

## MP:0014178 increased brain apoptosis
Genes: Hltf, Katnb1, Dnm1l

## MP:0014198 absent pituitary infundibular stalk
Genes: Sox3, Nog, Nkx2-1

## MP:0020010 decreased bone mineral density of femur
Genes: Ghrhr, Pax8, Col10a1, Ppib, Ppard, Runx2

## MP:0020080 increased bone mineralization
Genes: Cebpb, Notch2, Mepe, Tnfsf11, Il6st, Gfra4, Cd68

## MP:0020138 delayed bone mineralization
Genes: Alpl, Mia3, Ano6

## MP:0020220 decreased tear production
Genes: Aire, Idnk, Id3, Nrtn, Sod1

## MP:0020234 decreased basal metabolism
Genes: Tbc1d4, Cavin1, Pitrm1, Oma1, Acot13, Uqcrfs1, Dll1, Htr6

## MP:0020254 decreased collagen level
Genes: Ddr2, Col1a1, Bgn, Pepd, Prxl2a, Hsd11b1

## MP:0020316 decreased vascular endothelial cell proliferation
Genes: Anxa1, Hprt1, Rac2, Nrarp, Mir126a, Adamts7

## MP:0020321 increased vascular endothelial cell apoptosis
Genes: Efemp2, Id1, S1pr1

## MP:0020329 decreased capillary density
Genes: Prokr1, Pdgfb, Wasf2, Apln, Vegfa

## MP:0020333 enhanced leukocyte tethering or rolling
Genes: Adam17, Adora2b, Nos1, Sele, Edil3, Itgal, Glg1

## MP:0020340 abnormal inhibitory learning
Genes: Epha6, Cntnap2, Grm5, Slc17a7, Kcnab1, Drd1

## MP:0020354 increased endoplasmic reticulum stress
Genes: Sec23a, Sel1l, Plp2, Col10a1, Snap29, Prxl2a, Sgpp2

## MP:0020357 abnormal excitatory synapse morphology
Genes: Lrfn4, Prrt2, Snap91, C1ql3

## MP:0020367 increased heart iron level
Genes: THUMPD3-AS1, F10, Fxn, Slc40a1

## MP:0020409 abnormal cardiac thrombosis
Genes: Rhbdf1, Spta1, E2f3, Ank1, Sptb

## MP:0020411 increased abdominal adipose tissue amount
Genes: Rai1, Wrn, Csf2, Terf2ip, Bbs4

## MP:0020416 decreased fibroblast chemotaxis
Genes: Spp1, Plec, Ager, Nfkb2

## MP:0011759 absent Rathke's pouch
Genes: Pgap1, Hhex, Nog, Fgf10, Hesx1, Rpgrip1l, Fgfr2

